Organism: Gallus gallus
Source: Gene Ontology annotations
Aspect: biological process
Evidence codes: IBA biological aspect of ancestor; IEA electronic annotation

Genes annotated directly: involved in, IBA (4):
ARL8B, ARL8A, ARL8BL, A0A8V0YM68

Genes annotated directly: involved in, IEA (9):
CHMP5 VPS41 CHMP3 CHMP2B C9orf72 CHMP4C CHMP2A CHMP1B CHMP7

GO term: late endosome to lysosome transport
The directed movement of substances from late endosome to lysosome.
Identifier: GO:1902774
Parent terms: is a lysosomal transport
